SEC13
Homo sapiens, Harmonizome dataset NURSA Protein-Protein Interactions

SEC13 homolog (S. cerevisiae). The protein encoded by this gene belongs to the SEC13 family of WD-repeat proteins. It is a constituent of the endoplasmic reticulum and the nuclear pore complex. It has similarity to the yeast SEC13 protein, which is required for vesicle biogenesis from endoplasmic reticulum during the transport of proteins. Multiple alternatively spliced transcript variants have been found. [provided by RefSeq, Oct 2008] (NCBI Entrez Gene Database, 6396)

Link: http://www.ncbi.nlm.nih.gov/gene/6396
Set type: interacting protein
Association: protein-protein associations by co-occurrence of proteins in complexes recovered using IP-MS
Measurement: protein complex by immuno-precipitation followed by mass spectrometry

Genes (3):
- SEC31A (SEC31 homolog A, COPII component)
- SEC23IP (SEC23 interacting protein)
- PRB3 (proline rich protein BstNI subfamily 3)
